Disease: xanthomatosis
Species: Rattus norvegicus
Database: Alliance of Genome Resources disease annotations
Description: A lipid storage disease that is characterized by the desposition of yellowish cholesterol-rich material in tendons or other body parts.
Identifier: DOID:3345
Synonyms: xanthelasmatosis; Xanthoma; xanthomas; xanthomatoses
Parent terms: is a lipid metabolism disorder; is a lipid storage disease
Child terms with annotated genes: cerebrotendinous xanthomatosis (1)
Evidence codes: IMP mutant phenotype

Associated genes (1):
- Ldlr (low density lipoprotein receptor): implicated, IMP PMID:22293196

Further genes annotated to more specific terms (1):
- Cyp27a1 (cytochrome P450, family 27, subfamily a, polypeptide 1)
